GO term: DNA integration
Species: Candida dubliniensis CD36
Database: Gene Ontology annotations
Description: The process in which a DNA segment is incorporated into another, usually larger, DNA molecule such as a chromosome.
Identifier: GO:0015074
Parent terms: is a DNA metabolic process
Aspect: biological process
Evidence codes: IEA electronic annotation

Genes annotated directly: acts upstream of or within, IEA (5):
POL94 CD36_71820 CD36_71790 CD36_81890 CD36_32100
